Organism: Homo sapiens
Source: miEAA, miRPathDB GO Biological process mature

microRNAs (2):
hsa-miR-133a-3p, hsa-miR-708-5p

microRNA set: membrane repolarization during ventricular cardiac muscle cell action potential
